# abnormal heart ventricle pressure

Organism: Mus musculus (genes given as human orthologs)
Source: Harmonizome dataset MPO Gene-Phenotype Associations
Set type: phenotype
Association: gene-phenotype associations from phenotyping studies of knockout mice
Measurement: association by various assays depending on phenotype

any anomaly in the pressure within a cardiac ventricle (Mammalian Phenotype Ontology, MP_0008775)

Genes (44):
ADCY6, ADORA2A, ATP2A2, BBC3, BMP4, CNOT3, CYBB, DNM1L, EGFR, EPAS1, FGF2, FSTL3, GUCY1A1, HIF3A, HSPB8, HTR2B, ITGB3, LEPR, MAOA, MT-CO1, MUS81, MYH6, MYLK3, NDUFS6, NOS2,
NOS3, NPPA, NRG1, PDLIM5, PLN, RAF1, SLC6A4, SLC8A1, TERC, TIMP1, TIMP3, TNNT2, TPH1, TRPV1, TTN, VEGFA, VEGFB, VIP, WRN

Link: http://www.informatics.jax.org/searches/Phat.cgi?id=MP:0008775
